Organism: Mus musculus
Source: Rat Genome Database disease ontology annotations
Evidence codes: EXP inferred from experiment; IAGP association of genotype and phenotype; IEP expression pattern; IMP mutant phenotype; ISO sequence orthology

Genes annotated directly (113):
- Hadhb (hydroxyacyl-CoA dehydrogenase trifunctional multienzyme complex subunit beta): ISO from ClinVar PMID:25741868
- Itsn1 (intersectin 1 (SH3 domain protein 1A)): ISO from ClinVar PMID:25741868
- Ctsl (cathepsin L): ISO PMID:15197181
- Cpb2 (carboxypeptidase B2): ISO PMID:12439147
- Apoc3 (apolipoprotein C-III): ISO PMID:8366982
- Col4a2 (collagen, type IV, alpha 2): ISO from CTD PMID:1281619
- Mpv17 (MpV17 mitochondrial inner membrane protein): IAGP from MouseDO
- Ednra (endothelin receptor type A): ISO PMID:12972712
- Bglap (bone gamma carboxyglutamate protein): ISO PMID:22989431
- Ddc (dopa decarboxylase): ISO PMID:16204272
- Alox5 (arachidonate 5-lipoxygenase): ISO PMID:19194550
- F3 (coagulation factor III, tissue factor): ISO from CTD PMID:17513194
- Guca2b (guanylate cyclase activator 2b): ISO from CTD PMID:15780094
- Gpx1 (glutathione peroxidase 1): ISO PMID:20685819
- Anln (anillin, actin binding protein): ISO from ClinVar PMID:28492532
- Itsn2 (intersectin 2): IAGP from MouseDO
- Col4a5 (collagen, type IV, alpha 5): ISO from ClinVar PMID:15044104
- Apoa1 (apolipoprotein A-I): ISO PMID:18614621
- Alb (albumin): ISO from CTD PMID:1556257; ISO PMID:22203175
- Nr3c1 (nuclear receptor subfamily 3, group C, member 1): treatment, ISO PMID:15833166
- Plce1 (phospholipase C, epsilon 1): ISO from ClinVar PMID:25741868 | onset, ISO PMID:17086182
- Lama5 (laminin, alpha 5): ISO from ClinVar PMID:25741868
- Nphs2 (nephrosis 2, podocin): IAGP from MouseDO; ISO from ClinVar PMID:10742096; ISO from CTD PMID:16898497 | treatment, ISO PMID:15942045
- Myo1e (myosin IE): ISO from ClinVar PMID:25741868
- Ece1 (endothelin converting enzyme 1): ISO PMID:12972712
- Pdss2 (prenyl (solanesyl) diphosphate synthase, subunit 2): ISO from ClinVar PMID:17186472
- Col4a4 (collagen, type IV, alpha 4): ISO from ClinVar PMID:25741868
- Inf2 (inverted formin, FH2 and WH2 domain containing): ISO from ClinVar PMID:29127259
- Cfl1 (cofilin 1, non-muscle): treatment, ISO PMID:24737737
- Lamb2 (laminin, beta 2): ISO from ClinVar PMID:15367484
- Kank4 (KN motif and ankyrin repeat domains 4): ISO from ClinVar PMID:25741868
- Sod2 (superoxide dismutase 2, mitochondrial): ISO from CTD PMID:9152291; ISO PMID:9152291
- Dgat1 (diacylglycerol O-acyltransferase 1): ISO PMID:15200432
- Tns2 (tensin 2): ISO from ClinVar PMID:25741868
- H2-Eb1 (histocompatibility 2, class II antigen E beta): ISO from CTD PMID:11095018
- Il1b (interleukin 1 beta): ISO PMID:21103916; ISO PMID:21359962 | severity, ISO PMID:14760799
- Eng (endoglin): ISO from ClinVar PMID:17576681
- Fgf2 (fibroblast growth factor 2): ISO from CTD PMID:21441931
- Edn1 (endothelin 1): ISO from CTD PMID:34783119
- Acat1 (acetyl-Coenzyme A acetyltransferase 1): ISO PMID:19147991
- Nphs1 (nephrosis 1, nephrin): IAGP from MouseDO; IEP PMID:22493483 | treatment, ISO PMID:15942045
- Vldlr (very low density lipoprotein receptor): ISO PMID:9186864
- Gp1ba (glycoprotein 1b, alpha polypeptide): ISO PMID:12185480
- Clcn5 (chloride channel, voltage-sensitive 5): ISO from ClinVar PMID:15086899
- Col4a1 (collagen, type IV, alpha 1): ISO from CTD PMID:1281619
- Avil (advillin): ISO from ClinVar PMID:25741868
- Coq2 (coenzyme Q2 4-hydroxybenzoate polyprenyltransferase): ISO from ClinVar PMID:17855635
- Col1a1 (collagen, type I, alpha 1): ISO from CTD PMID:1281619
- Hsd11b2 (hydroxysteroid 11-beta dehydrogenase 2): ISO from CTD PMID:15199296
- Apoe (apolipoprotein E): ISO from ClinVar PMID:10432380; ISO PMID:2381443
- Scnn1g (sodium channel, nonvoltage-gated 1 gamma): ISO PMID:16189294
- Nup93 (nucleoporin 93): ISO from ClinVar PMID:25741868
- Wt1 (WT1 transcription factor): ISO from ClinVar PMID:10094551
- Trpc6 (transient receptor potential cation channel, subfamily C, member 6): ISO from ClinVar PMID:15879175
- Foxd2 (forkhead box D2): ISO from ClinVar PMID:25741868
- Cfi (complement component factor i): disease progression, ISO PMID:9745775
- Soat2 (sterol O-acyltransferase 2): ISO PMID:11967026
- Agxt (alanine-glyoxylate aminotransferase): ISO from ClinVar PMID:29127259
- Tgfb1 (transforming growth factor, beta 1): ISO from CTD PMID:10515446
- Gpam (glycerol-3-phosphate acyltransferase, mitochondrial): ISO PMID:18614621
- Crb2 (crumbs family member 2): ISO from ClinVar PMID:15851977
- Jak2 (Janus kinase 2): IMP PMID:17823504
- Itga3 (integrin alpha 3): ISO from ClinVar PMID:29127259
- Cd2 (CD2 antigen): ISO from CTD PMID:2465858
- Gpc5 (glypican 5): ISO from CTD PMID:21441931
- Tnfrsf11b (tumor necrosis factor receptor superfamily, member 11b (osteoprotegerin)): ISO PMID:22989431
- Epo (erythropoietin): treatment, ISO PMID:23128049
- Mmp1a (matrix metallopeptidase 1a (interstitial collagenase)): EXP from CTD PMID:1281619
- Apoc2 (apolipoprotein C2): ISO PMID:8366982
- Nck2 (non-catalytic region of tyrosine kinase adaptor protein 2): ISO from CTD PMID:19443634
- Soat1 (sterol O-acyltransferase 1): ISO PMID:11967026
- Cubn (cubilin): ISO from ClinVar PMID:25741868
- Myh9 (myosin, heavy polypeptide 9, non-muscle): ISO from ClinVar PMID:24033266
- Scnn1a (sodium channel, nonvoltage-gated 1 alpha): ISO PMID:15075188; ISO PMID:16189294
- Il5 (interleukin 5): ISO PMID:22665336
- Pkd1 (polycystin 1, transient receptor potential channel interacting): ISO from ClinVar PMID:25741868
- Tnfrsf13b (tumor necrosis factor receptor superfamily, member 13b): ISO from ClinVar PMID:16007086
- Scnn1b (sodium channel, nonvoltage-gated 1 beta): ISO PMID:15075188; ISO PMID:16189294
- A2m (alpha-2-macroglobulin): ISO from CTD PMID:11304663; ISO PMID:9453001
- Podxl (podocalyxin-like): ISO from ClinVar PMID:25741868
- Lipc (lipase C, hepatic type): ISO PMID:9186885
- Dhtkd1 (dehydrogenase E1 and transketolase domain containing 1): ISO from ClinVar PMID:28492532
- Nfkbia (nuclear factor of kappa light polypeptide gene enhancer in B cells inhibitor, alpha): exacerbates, ISO PMID:17441336
- Arhgdia (Rho GDP dissociation inhibitor alpha): IAGP from MouseDO
- Smarcal1 (SNF2 related chromatin remodeling ATPase like 1): ISO from ClinVar PMID:11799392
- Trf (transferrin): ISO from CTD PMID:17178036
- Synpo (synaptopodin): ISO from ClinVar PMID:25741868
- Nos1 (nitric oxide synthase 1, neuronal): ISO PMID:12853118
- Itgb4 (integrin beta 4): ISO from ClinVar PMID:25741868
- Serpine1 (serine (or cysteine) peptidase inhibitor, clade E, member 1): ISO from CTD PMID:17513194
- Serpinc1 (serine (or cysteine) peptidase inhibitor, clade C (antithrombin), member 1): ISO from CTD PMID:11304663; ISO PMID:7532794 | disease progression, ISO PMID:8979144
- Umod (uromodulin): ISO from ClinVar PMID:25741868
- Il1rn (interleukin 1 receptor antagonist): ISO PMID:14758530
- Tbc1d8b (TBC1 domain family, member 8B): ISO from ClinVar PMID:25741868
- Igfals (insulin-like growth factor binding protein, acid labile subunit): ISO PMID:11248742
- Kcnj1 (potassium inwardly-rectifying channel, subfamily J, member 1): ISO PMID:21606114
- Gpx3 (glutathione peroxidase 3): ISO PMID:12824952; ISO PMID:20685819
- Il4 (interleukin 4): treatment, ISO PMID:24812565
- Slc35f1 (solute carrier family 35, member F1): ISO from ClinVar PMID:29127259
- Alms1 (ALMS1, centrosome and basal body associated): ISO from ClinVar PMID:28492532
- Ttc21b (tetratricopeptide repeat domain 21B): ISO from ClinVar PMID:25741868
- Gpx4 (glutathione peroxidase 4): ISO PMID:20685819
- Ace (angiotensin I converting enzyme): ISO PMID:2175683 | treatment, ISO PMID:15942045
- Pla2g7 (phospholipase A2, group VII (platelet-activating factor acetylhydrolase, plasma)): ISO PMID:15292677; ISO PMID:8692015
- Ppargc1a (peroxisome proliferative activated receptor, gamma, coactivator 1 alpha): ISO PMID:22874759
- Fat1 (FAT atypical cadherin 1): IAGP from MouseDO; ISO from ClinVar PMID:25741868
- Apob (apolipoprotein B): ISO PMID:11135070
- Il2 (interleukin 2): ISO from CTD PMID:19242727
- Smad1 (SMAD family member 1): ISO PMID:17803470
- Ptgs2 (prostaglandin-endoperoxide synthase 2): ISO PMID:19194550
- Tfpi (tissue factor pathway inhibitor): ISO PMID:22319062
- Cnksr2 (connector enhancer of kinase suppressor of Ras 2): ISO from ClinVar PMID:25741868
- Nck1 (non-catalytic region of tyrosine kinase adaptor protein 1): ISO from CTD PMID:19443634

Genes annotated directly: ISO from ClinVar (5):
- Arhgap24 (Rho GTPase activating protein 24)
- Lmx1b (LIM homeobox transcription factor 1 beta)
- Pax2 (paired box 2)
- Ren1 (renin 1 structural)
- Runx2 (runt related transcription factor 2)

Further genes annotated to more specific terms (32):
- Alg1 (ALG1 chitobiosyldiphosphodolichol beta-mannosyltransferase)
- Anxa5 (annexin A5)
- Axdnd1 (axonemal dynein light chain domain containing 1)
- Bmp7 (bone morphogenetic protein 7)
- Ccl11 (C-C motif chemokine ligand 11)
- Cdkn1a (cyclin dependent kinase inhibitor 1A)
- Coq8b (coenzyme Q8B)
- Ctns (cystinosis, nephropathic)
- Daam2 (dishevelled associated activator of morphogenesis 2)
- Dgke (diacylglycerol kinase, epsilon)
- Dicer1 (dicer 1, ribonuclease type III)
- Dkc1 (dyskeratosis congenita 1, dyskerin)
- Emp2 (epithelial membrane protein 2)
- Il13 (interleukin 13)
- Il17a (interleukin 17A)
- Kank2 (KN motif and ankyrin repeat domains 2)
- Kirrel1 (kirre like nephrin family adhesion molecule 1)
- Kirrel2 (kirre like nephrin family adhesion molecule 2)
- Lgals1 (lectin, galactose binding, soluble 1)
- Magi2 (membrane associated guanylate kinase, WW and PDZ domain containing 2)
- Nos1ap (nitric oxide synthase 1 (neuronal) adaptor protein)
- Nup107 (nucleoporin 107)
- Nup133 (nucleoporin 133)
- Nup160 (nucleoporin 160)
- Nup205 (nucleoporin 205)
- Nup85 (nucleoporin 85)
- Ppp2r5d (protein phosphatase 2, regulatory subunit B', delta)
- Ptpro (protein tyrosine phosphatase receptor type O)
- Sgpl1 (sphingosine phosphate lyase 1)
- Spink1 (serine peptidase inhibitor, Kazal type 1)
- Stat6 (signal transducer and activator of transcription 6)
- Xpo5 (exportin 5)

Disease: nephrotic syndrome
A nephrosis characterized by marked increase in glomerular protein permeability resulting in marked elevation of urine protein levels, hypoalbuminemia, hyperlipidemia, and hypercoagulability.
Identifier: DOID:1184
Synonyms: Nephrotic Syndromes
Parent terms: is a syndrome; is a nephrosis
Child terms with annotated genes: Schimke immuno-osseous dysplasia (1); Pierson syndrome (3); lipoid nephrosis (6); familial nephrotic syndrome (47); Cystinosis, Late-Onset Juvenile or Adolescent Nephropathic Type (1); Junctional Epidermolysis Bullosa 7, with Interstitial Lung Disease and Nephrotic Syndrome (1); Cataracts, Hearing Impairment, Nephrotic Syndrome, and Enterocolitis (1); Diffuse Mesangial Sclerosis (4)
